ERAD pathway (GO:0036503)
Saccharomyces cerevisiae, YeastEnrichr library GO Biological Process 2018

Set type: genes annotated to a Gene Ontology biological process

Genes (56):
- KAR2 (Hsp70 family ATPase KAR2)
- YOS9 (Yos9p)
- SEC61 (translocon subunit SEC61)
- CUE1 (Cue1p)
- BST1 (Bst1p)
- RAD6 (E2 ubiquitin-conjugating protein RAD6)
- DER1 (derlin)
- RPT4 (proteasome regulatory particle base subunit RPT4)
- RPT6 (proteasome regulatory particle base subunit RPT6)
- RPT3 (proteasome regulatory particle base subunit RPT3)
- SCJ1 (Scj1p)
- HLJ1 (type I HSP40 co-chaperone HLJ1)
- UFD2 (ubiquitin-ubiquitin ligase UFD2)
- PBN1 (Pbn1p)
- PMT2 (dolichyl-phosphate-mannose-protein mannosyltransferase PMT2)
- UBC6 (E2 ubiquitin-conjugating protein UBC6)
- VMS1 (Vms1p)
- SSM4 (E3 ubiquitin-protein ligase SSM4)
- UBC1 (E2 ubiquitin-conjugating protein UBC1)
- ATG19 (Atg19p)
- DFM1 (Dfm1p)
- POF1 (nicotinamide-nucleotide adenylyltransferase)
- UFD1 (polyubiquitin-binding protein UFD1)
- HUL5 (ubiquitin-ubiquitin ligase HUL5)
- KRE5 (Kre5p)
- RPT2 (proteasome regulatory particle base subunit RPT2)
- UBC7 (E2 ubiquitin-conjugating protein UBC7)
- ADD37 (Add37p)
- RPT5 (proteasome regulatory particle base subunit RPT5)
- SEC13 (GTPase-activating protein SEC13)
- JEM1 (Jem1p)
- NAT3 (peptide alpha-N-acetyltransferase complex B subunit NAT3)
- PMT1 (dolichyl-phosphate-mannose-protein mannosyltransferase PMT1)
- NPL4 (nuclear protein localization protein 4)
- DSK2 (ubiquitin domain-containing protein DSK2)
- CDC48 (AAA family ATPase CDC48)
- HRD3 (ubiquitin ligase complex subunit HRD3)
- MNS1 (mannosyl-oligosaccharide 1,2-alpha-mannosidase)
- CNE1 (calnexin)
- RPT1 (proteasome regulatory particle base subunit RPT1)
- UBX2 (Ubx2p)
- SHP1 (protein phosphatase regulator SHP1)
- PMT6 (dolichyl-phosphate-mannose-protein mannosyltransferase PMT6)
- YDJ1 (type I HSP40 co-chaperone YDJ1)
- UBX4 (Ubx4p)
- USA1 (Usa1p)
- PMT3 (dolichyl-phosphate-mannose-protein mannosyltransferase PMT3)
- UBR1 (E3 ubiquitin-protein ligase UBR1)
- OTU1 (ubiquitin-specific protease OTU1)
- SGT2 (Sgt2p)
- MNL2 (putative mannosidase MNL2)
- ACL4 (Acl4p)
- EPS1 (protein disulfide isomerase EPS1)
- LCL2 (Lcl2p)
- RAD23 (Rad23p)
- HRD1 (E3 ubiquitin-protein ligase HRD1)
